Dopminergic Neurogenesis(Homo sapiens)
Homo sapiens, Harmonizome dataset WikiPathways Pathways 2014

Set type: pathway

Genes (30):
- RET (ret proto-oncogene)
- NEUROG2 (neurogenin 2)
- DDC (dopa decarboxylase)
- PITX3 (paired like homeodomain 3)
- STAT3 (signal transducer and activator of transcription 3)
- NKX6-1 (NK6 homeobox 1)
- EN2 (engrailed homeobox 2)
- GLI2 (GLI family zinc finger 2)
- OTX2 (orthodenticle homeobox 2)
- CDKN1C (cyclin dependent kinase inhibitor 1C)
- GLI1 (GLI family zinc finger 1)
- NR4A2 (nuclear receptor subfamily 4 group A member 2)
- NKX2-2 (NK2 homeobox 2)
- LMX1B (LIM homeobox transcription factor 1 beta)
- SLC6A3 (solute carrier family 6 member 3)
- FGF8 (fibroblast growth factor 8)
- TGFB1 (transforming growth factor beta 1)
- TH (tyrosine hydroxylase)
- LMX1A (LIM homeobox transcription factor 1 alpha)
- GBX2 (gastrulation brain homeobox 2)
- WNT1 (Wnt family member 1)
- FOXA2 (forkhead box A2)
- SHH (sonic hedgehog signaling molecule)
- MSX1 (msh homeobox 1)
- SOX2 (SRY-box transcription factor 2)
- EN1 (engrailed homeobox 1)
- ASCL1 (achaete-scute family bHLH transcription factor 1)
- ALDH1A1 (aldehyde dehydrogenase 1 family member A1)
- SLC18A2 (solute carrier family 18 member A2)
- NEUROD1 (neuronal differentiation 1)
